Gene list: increased aggression towards mice
Species: Mus musculus (genes given as human orthologs)
Database: Harmonizome dataset MPO Gene-Phenotype Associations
Description: when compared to controls, subjects exhibit greater than the normal level of domineering, assaultive posture and/or hostile physical action toward other mice (Mammalian Phenotype Ontology, MP_0001353)
Link: http://www.informatics.jax.org/searches/Phat.cgi?id=MP:0001353
Set type: phenotype
Association: gene-phenotype associations from phenotyping studies of knockout mice
Measurement: association by various assays depending on phenotype

Genes (32):
- CYP19A1 (cytochrome P450 family 19 subfamily A member 1)
- NOS1 (nitric oxide synthase 1)
- ZEB1 (zinc finger E-box binding homeobox 1)
- CNR1 (cannabinoid receptor 1)
- ESR1 (estrogen receptor 1)
- SHANK3 (SH3 and multiple ankyrin repeat domains 3)
- NPY4R (neuropeptide Y receptor Y4)
- BDNF (brain derived neurotrophic factor)
- HTT (huntingtin)
- COMT (catechol-O-methyltransferase)
- LRTOMT (leucine rich transmembrane and O-methyltransferase domain containing)
- TPH2 (tryptophan hydroxylase 2)
- OXTR (oxytocin receptor)
- POMC (proopiomelanocortin)
- ADORA2A (adenosine A2a receptor)
- HTR1B (5-hydroxytryptamine receptor 1B)
- OXT (oxytocin/neurophysin I prepropeptide)
- NR2E1 (nuclear receptor subfamily 2 group E member 1)
- LRRC7 (leucine rich repeat containing 7)
- MAOA (monoamine oxidase A)
- ESR2 (estrogen receptor 2)
- GRN (granulin precursor)
- IL6 (interleukin 6)
- SYN1 (synapsin I)
- CHST1 (carbohydrate sulfotransferase 1)
- GCNT4 (glucosaminyl (N-acetyl) transferase 4)
- FMR1 (fragile X messenger ribonucleoprotein 1)
- FEV (FEV transcription factor, ETS family member)
- NPY1R (neuropeptide Y receptor Y1)
- SYN2 (synapsin II)
- PTGER1 (prostaglandin E receptor 1)
- CACNA1B (calcium voltage-gated channel subunit alpha1 B)
